Organism: Drosophila melanogaster
Source: Gene Ontology annotations
Aspect: molecular function
Evidence codes: IDA direct assay

Genes annotated directly (1):
- PolG2 (DNA polymerase gamma subunit 2): enables, IDA PMID:11294646

GO term: DNA/RNA hybrid binding
Binding to a RNA/DNA hybrid.
Identifier: GO:0071667
Synonyms: RNA/DNA hybrid binding
Parent terms: is a nucleic acid binding
